Organism: Caenorhabditis elegans
Source: Alliance of Genome Resources curated wild-type expression

Genes expressed here (1):
- pag-3 (Zinc finger protein GFI1 homolog pag-3): (Nematoda Life Stage, in situ reporter) PMID:9169852; (Nematoda Life Stage, immunohistochemistry) PMID:11923211

Structure: P3.aaa
post-embryonic cell of pedigree P3.aaa
Identifier: WBbt:0007241
Parent terms: is a post-embryonic cell
